# autosomal recessive nonsyndromic deafness 120

Organism: Xenopus laevis
Source: Alliance of Genome Resources disease annotations
Evidence codes: IEA electronic annotation

An autosomal recessive nonsyndromic deafness characterized by congenital or prelingual onset of severe to profound sensorineural hearing loss that has material basis in homozygous mutation in the MINAR2 gene on chromosome 5q23.

Associated genes (2):
- minar2.L (membrane integral NOTCH2 associated receptor 2 L homeolog): implicated via orthology, IEA based on MINAR2 (Hsa)
- minar2.S (membrane integral NOTCH2 associated receptor 2 S homeolog): implicated via orthology, IEA based on MINAR2 (Hsa)

Identifier: DOID:0070674
Synonyms: autosomal recessive deafness 120; DFNB120; HEARING LOSS, AUTOSOMAL RECESSIVE 120
Parent terms: is a autosomal recessive nonsyndromic deafness
